Organism: Mus musculus
Source: miEAA, miRBase Seed family mature

microRNAs (1):
mmu-miR-7651-3p

microRNA set: CAGUUUG
